# membrane depolarization during AV node cell action potential (GO:0086045)

Organism: Mus musculus
Source: miEAA, GO Annotations indirect mature

microRNAs (9):
mmu-miR-153-3p, mmu-miR-5119, mmu-miR-344d-3p, mmu-miR-15a-5p, mmu-miR-3071-5p, mmu-miR-344e-3p, mmu-miR-410-3p, mmu-miR-216a-5p, mmu-miR-669f-3p
